obesityrelated
Homo sapiens, Harmonizome dataset GeneRIF Biological Term Annotations

Set type: biological term
Association: gene-biological term associations from literature-supported statements describing functions of genes
Measurement: association by literature curation

Genes (65):
- INS (insulin)
- IGF1 (insulin like growth factor 1)
- NR3C2 (nuclear receptor subfamily 3 group C member 2)
- TNFAIP3 (TNF alpha induced protein 3)
- SCARB1 (scavenger receptor class B member 1)
- FTO (FTO alpha-ketoglutarate dependent dioxygenase)
- NEGR1 (neuronal growth regulator 1)
- LPIN1 (lipin 1)
- SIRT1 (sirtuin 1)
- ACSM3 (acyl-CoA synthetase medium chain family member 3)
- INSIG2 (insulin induced gene 2)
- ADIPOQ (adiponectin, C1Q and collagen domain containing)
- APP (amyloid beta precursor protein)
- PCSK1 (proprotein convertase subtilisin/kexin type 1)
- CCN3 (cellular communication network factor 3)
- CRP (C-reactive protein)
- GYS2 (glycogen synthase 2)
- ADORA1 (adenosine A1 receptor)
- GRB14 (growth factor receptor bound protein 14)
- SGCZ (sarcoglycan zeta)
- PTX3 (pentraxin 3)
- RARRES2 (retinoic acid receptor responder 2)
- CNR1 (cannabinoid receptor 1)
- LCN2 (lipocalin 2)
- STEAP4 (STEAP4 metalloreductase)
- ANKH (ANKH inorganic pyrophosphate transport regulator)
- AGTR2 (angiotensin II receptor type 2)
- ADRB2 (adrenoceptor beta 2)
- STAB1 (stabilin 1)
- LRP1 (LDL receptor related protein 1)
- PYY (peptide YY)
- ADRB3 (adrenoceptor beta 3)
- LEP (leptin)
- ENPP1 (ectonucleotide pyrophosphatase/phosphodiesterase 1)
- TNF (tumor necrosis factor)
- PLIN1 (perilipin 1)
- RBP4 (retinol binding protein 4)
- SERPINF1 (serpin family F member 1)
- SOX6 (SRY-box transcription factor 6)
- ZNRF3 (zinc and ring finger 3)
- IL6 (interleukin 6)
- AZGP1 (alpha-2-glycoprotein 1, zinc-binding)
- LEPQTL1 (Leptin, serum levels of)
- PPARGC1A (PPARG coactivator 1 alpha)
- SGIP1 (SH3GL interacting endocytic adaptor 1)
- CX3CR1 (C-X3-C motif chemokine receptor 1)
- HP (haptoglobin)
- WARS1 (tryptophanyl-tRNA synthetase 1)
- LECT2 (leukocyte cell derived chemotaxin 2)
- FABP3 (fatty acid binding protein 3)
- PDC (phosducin)
- NPY2R (neuropeptide Y receptor Y2)
- SAA1 (serum amyloid A1)
- NAMPT (nicotinamide phosphoribosyltransferase)
- PIGC (phosphatidylinositol glycan anchor biosynthesis class C)
- ABCA1 (ATP binding cassette subfamily A member 1)
- MC4R (melanocortin 4 receptor)
- PRKAA1 (protein kinase AMP-activated catalytic subunit alpha 1)
- TBX15 (T-box transcription factor 15)
- FGF21 (fibroblast growth factor 21)
- LIPA (lipase A, lysosomal acid type)
- APLN (apelin)
- LEPR (leptin receptor)
- UCP2 (uncoupling protein 2)
- PON1 (paraoxonase 1)
